Organism: Homo sapiens
Source: Human Reference Atlas ASCT+B tables
Organ: lung

Gene markers (8):
CD3E, IL7R, PTPRC, CD69, CORO1A, CD44, CD53, CD4

Protein markers (4):
CD3E, CD4, CD69, PTPRC

Cell type: CD4+ T cell resident memory, lung
Located in: immune system of respiratory tract
